GH1
Homo sapiens, Harmonizome dataset Pathway Commons Protein-Protein Interactions

growth hormone 1. The protein encoded by this gene is a member of the somatotropin/prolactin family of hormones which play an important role in growth control. The gene, along with four other related genes, is located at the growth hormone locus on chromosome 17 where they are interspersed in the same transcriptional orientation; an arrangement which is thought to have evolved by a series of gene duplications. The five genes share a remarkably high degree of sequence identity. Alternative splicing generates additional isoforms of each of the five growth hormones, leading to further diversity and potential for specialization. This particular family member is expressed in the pituitary but not in placental tissue as is the case for the other four genes in the growth hormone locus. Mutations in or deletions of the gene lead to growth hormone deficiency and short stature. [provided by RefSeq, Jul 2008] (NCBI Entrez Gene Database, 2688)

Link: http://www.ncbi.nlm.nih.gov/gene/2688
Set type: interacting protein
Association: protein-protein associations from low-throughput or high-throughput protein-protein interaction data
Measurement: association by data aggregation

Genes (95):
- EEF1B2 (eukaryotic translation elongation factor 1 beta 2)
- ANXA2 (annexin A2)
- STAT5B (signal transducer and activator of transcription 5B)
- OTUB1 (OTU deubiquitinase, ubiquitin aldehyde binding 1)
- PSMC3 (proteasome 26S subunit, ATPase 3)
- CLPP (caseinolytic mitochondrial matrix peptidase proteolytic subunit)
- EEF1D (eukaryotic translation elongation factor 1 delta)
- TKT (transketolase)
- RHOC (ras homolog family member C)
- RANBP1 (RAN binding protein 1)
- BAG3 (BAG cochaperone 3)
- RBX1 (ring-box 1)
- JAK2 (Janus kinase 2)
- STAT3 (signal transducer and activator of transcription 3)
- APRT (adenine phosphoribosyltransferase)
- RPS11 (ribosomal protein S11)
- MAPK1 (mitogen-activated protein kinase 1)
- RPS3A (ribosomal protein S3A)
- CUL1 (cullin 1)
- FABP5 (fatty acid binding protein 5)
- GDI2 (GDP dissociation inhibitor 2)
- DSP (desmoplakin)
- U2AF2 (U2 small nuclear RNA auxiliary factor 2)
- GOT2 (glutamic-oxaloacetic transaminase 2)
- SEPTIN2 (septin 2)
- ERLEC1 (endoplasmic reticulum lectin 1)
- RPS19 (ribosomal protein S19)
- CSDE1 (cold shock domain containing E1)
- ADRM1 (ADRM1 26S proteasome ubiquitin receptor)
- SH2B1 (SH2B adaptor protein 1)
- SET (SET nuclear proto-oncogene)
- PRLR (prolactin receptor)
- MAGOH (mago homolog, exon junction complex subunit)
- DSG1 (desmoglein 1)
- CUL2 (cullin 2)
- NPM1 (nucleophosmin 1)
- DNAJB6 (DnaJ heat shock protein family (Hsp40) member B6)
- PSMA3 (proteasome 20S subunit alpha 3)
- SKP1 (S-phase kinase associated protein 1)
- H2BC7 (H2B clustered histone 7)
- GSTM3 (glutathione S-transferase mu 3)
- CYCS (cytochrome c, somatic)
- EIF6 (eukaryotic translation initiation factor 6)
- CAPZB (capping actin protein of muscle Z-line subunit beta)
- GHR (growth hormone receptor)
- EIF2S3 (eukaryotic translation initiation factor 2 subunit gamma)
- FSCN1 (fascin actin-bundling protein 1)
- ECHS1 (enoyl-CoA hydratase, short chain 1)
- AK2 (adenylate kinase 2)
- DSTN (destrin, actin depolymerizing factor)
- PSMC2 (proteasome 26S subunit, ATPase 2)
- MAPK3 (mitogen-activated protein kinase 3)
- PTGES3 (prostaglandin E synthase 3)
- NPEPPS (aminopeptidase puromycin sensitive)
- STAT5A (signal transducer and activator of transcription 5A)
- HNRNPC (heterogeneous nuclear ribonucleoprotein C)
- ACAT1 (acetyl-CoA acetyltransferase 1)
- MAPRE1 (microtubule associated protein RP/EB family member 1)
- PSME3 (proteasome activator subunit 3)
- BTRC (beta-transducin repeat containing E3 ubiquitin protein ligase)
- SHC1 (SHC adaptor protein 1)
- PPP2CB (protein phosphatase 2 catalytic subunit beta)
- STAT1 (signal transducer and activator of transcription 1)
- UBE2D3 (ubiquitin conjugating enzyme E2 D3)
- IRS1 (insulin receptor substrate 1)
- PSMD3 (proteasome 26S subunit, non-ATPase 3)
- NUDT5 (nudix hydrolase 5)
- STRAP (serine/threonine kinase receptor associated protein)
- JUP (junction plakoglobin)
- PSMD12 (proteasome 26S subunit, non-ATPase 12)
- DUT (deoxyuridine triphosphatase)
- EIF3L (eukaryotic translation initiation factor 3 subunit L)
- CSNK2B (casein kinase 2 beta)
- SORD (sorbitol dehydrogenase)
- MTHFD1 (methylenetetrahydrofolate dehydrogenase, cyclohydrolase and formyltetrahydrofolate synthetase 1)
- PFDN5 (prefoldin subunit 5)
- PCBP1 (poly(rC) binding protein 1)
- CALM1 (calmodulin 1)
- CACYBP (calcyclin binding protein)
- PDHB (pyruvate dehydrogenase E1 subunit beta)
- PTPN11 (protein tyrosine phosphatase non-receptor type 11)
- DNAJC8 (DnaJ heat shock protein family (Hsp40) member C8)
- EIF3I (eukaryotic translation initiation factor 3 subunit I)
- TMCO1 (transmembrane and coiled-coil domains 1)
- CISD2 (CDGSH iron sulfur domain 2)
- PSMD13 (proteasome 26S subunit, non-ATPase 13)
- EIF3M (eukaryotic translation initiation factor 3 subunit M)
- LTA4H (leukotriene A4 hydrolase)
- SARS1 (seryl-tRNA synthetase 1)
- DDX21 (DExD-box helicase 21)
- IRS2 (insulin receptor substrate 2)
- BMP1 (bone morphogenetic protein 1)
- PSMB3 (proteasome 20S subunit beta 3)
- PAM16 (presequence translocase associated motor 16)
- GHRL (ghrelin and obestatin prepropeptide)
